Organism: Homo sapiens
Source: Rat Genome Database disease ontology annotations
Evidence codes: EXP inferred from experiment; IAGP association of genotype and phenotype; IDA direct assay; IEP expression pattern; IMP mutant phenotype; ISO sequence orthology; ISS sequence or structural similarity

Genes annotated directly (126):
- ACTB (actin beta): IAGP from ClinVar PMID:25741868
- ACTN1 (actinin alpha 1): IAGP from ClinVar; IAGP from ClinVar PMID:25741868
- ACVRL1 (activin A receptor like type 1): IAGP from ClinVar PMID:20501893; IAGP from ClinVar PMID:25741868
- ADAMTS13 (ADAM metallopeptidase with thrombospondin type 1 motif 13): IAGP from ClinVar PMID:21676167 | ameliorates, IMP PMID:41915891
- AGO1 (argonaute RISC component 1): IAGP from ClinVar PMID:25741868
- AGRN (agrin): IAGP from ClinVar PMID:25741868
- ALB (albumin): EXP from CTD PMID:6734075
- ANKRD11 (ankyrin repeat domain 11): IAGP from ClinVar PMID:25741868
- ANKRD26 (ankyrin repeat domain 26): IAGP from ClinVar PMID:21211618; IAGP from ClinVar PMID:24030261; IAGP from ClinVar PMID:25741868
- AP3B1 (adaptor related protein complex 3 subunit beta 1): IAGP from ClinVar PMID:25741868
- ASPG (asparaginase): EXP from CTD PMID:2187653
- BRIP1 (BRCA1 interacting DNA helicase 1): IMP PMID:15613547
- CBL (Cbl proto-oncogene): IAGP from ClinVar PMID:19387008
- CCL2 (C-C motif chemokine ligand 2): IAGP PMID:20414371
- CD36 (CD36 molecule (CD36 blood group)): IAGP from ClinVar PMID:25741868
- CD40LG (CD40 ligand): treatment, ISO PMID:11865192
- CD46 (CD46 molecule): IAGP from ClinVar; IAGP from ClinVar PMID:25741868
- CDAN1 (codanin 1): IAGP from ClinVar PMID:25741868
- CDC42 (cell division cycle 42): IAGP from ClinVar PMID:25741868
- CFI (complement factor I): IAGP from ClinVar PMID:25741868
- CHEK2 (checkpoint kinase 2): IAGP from ClinVar PMID:10617473
- COL5A1 (collagen type V alpha 1 chain): IAGP from ClinVar; IAGP from ClinVar PMID:28492532
- CSF2 (colony stimulating factor 2): EXP from CTD PMID:8297739
- CSF3 (colony stimulating factor 3): EXP from CTD PMID:12085204
- CYCS (cytochrome c, somatic): EXP from CTD PMID:18345000; IAGP from ClinVar PMID:18345000; IAGP PMID:18345000; 2 more
- CYP11B1 (cytochrome P450 family 11 subfamily B member 1): IAGP from ClinVar PMID:23940125
- DGKE (diacylglycerol kinase epsilon): IAGP from ClinVar PMID:23274426
- EFL1 (elongation factor like GTPase 1): IAGP from ClinVar PMID:25741868
- EIF2S3 (eukaryotic translation initiation factor 2 subunit gamma): IAGP from ClinVar PMID:25741868
- ELMO2 (engulfment and cell motility 2): IAGP from ClinVar PMID:25741868
- EPHB4 (EPH receptor B4): IAGP from ClinVar PMID:25741868
- EPO (erythropoietin): EXP from CTD PMID:8260696
- ETV6 (ETS variant transcription factor 6): EXP from CTD PMID:25581430; IAGP from ClinVar PMID:15806161; IAGP from ClinVar PMID:25741868; 2 more
- F10 (coagulation factor X): IAGP from ClinVar; IAGP from ClinVar PMID:12028042
- F5 (coagulation factor V): IAGP from ClinVar PMID:25741868
- F7 (coagulation factor VII): treatment, IDA PMID:19175492
- FAH (fumarylacetoacetate hydrolase): IAGP from ClinVar PMID:11278491
- FAS (Fas cell surface death receptor): IAGP from ClinVar PMID:18948840; IAGP from ClinVar PMID:25741868
- FBN2 (fibrillin 2): IAGP from ClinVar PMID:17576681
- FCGR2A (Fc gamma receptor IIa): EXP from CTD PMID:11588041; IMP PMID:10201963
- FGA (fibrinogen alpha chain): IAGP from ClinVar PMID:28492532 | treatment, ISO PMID:2005585
- FLI1 (Fli-1 proto-oncogene, ETS transcription factor): IAGP PMID:15232614; IAGP from ClinVar PMID:25741868
- FLNA (filamin A): IAGP from ClinVar PMID:18414213; IAGP from ClinVar PMID:25741868
- FRA10AC1 (FRA10A associated CGG repeat 1): IAGP from ClinVar PMID:25741868
- GATA1 (GATA binding protein 1): EXP from CTD PMID:16966598; IAGP from ClinVar PMID:11418466; IAGP from ClinVar PMID:12200364; 4 more
- GATA6 (GATA binding protein 6): IAGP from ClinVar PMID:25741868
- GBA1 (glucosylceramidase beta 1): IAGP from ClinVar PMID:10079102; IAGP from ClinVar PMID:12595585
- GFI1B (growth factor independent 1B transcriptional repressor): IAGP from ClinVar PMID:25741868
- GNE (glucosamine (UDP-N-acetyl)-2-epimerase/N-acetylmannosamine kinase): IAGP from ClinVar PMID:25741868
- GP1BA (glycoprotein Ib platelet subunit alpha): IAGP from ClinVar; IAGP from ClinVar PMID:10089893; IAGP from ClinVar PMID:14521605; 3 more
- GP1BB (glycoprotein Ib platelet subunit beta): EXP from CTD PMID:15213848
- GP6 (glycoprotein VI platelet): IAGP from ClinVar PMID:19549989
- GP9 (glycoprotein IX platelet): EXP from CTD PMID:15225244; IAGP from ClinVar
- HK1 (hexokinase 1): IAGP from ClinVar PMID:25741868
- HLA-A (major histocompatibility complex, class I, A): EXP from CTD PMID:3459889
- IFNA2 (interferon alpha 2): EXP from CTD PMID:10520005
- IFNL3 (interferon lambda 3): treatment, IAGP PMID:24304453
- IKZF1 (IKAROS family zinc finger 1): IAGP from ClinVar PMID:25741868
- IKZF5 (IKAROS family zinc finger 5): IAGP from ClinVar; IAGP from ClinVar PMID:25741868
- IL10 (interleukin 10): IDA PMID:11091188 | severity, IEP PMID:25128199
- IL1B (interleukin 1 beta): treatment, IDA PMID:1331350
- IL3 (interleukin 3): EXP from CTD PMID:8202718
- IL6 (interleukin 6): severity, IEP PMID:25128199
- ITGA2 (integrin subunit alpha 2): IAGP PMID:22133274
- ITGA2B (integrin subunit alpha 2b): EXP from CTD PMID:15225244; IAGP from ClinVar PMID:12008952; IAGP from ClinVar PMID:12575292; 3 more
- ITGB3 (integrin subunit beta 3): EXP from CTD PMID:15225244; IAGP from ClinVar PMID:16080610; IAGP PMID:19336737; 1 more
- ITPA (inosine triphosphatase): EXP from CTD PMID:18662289 | treatment, IAGP PMID:24519039
- KCNV2 (potassium voltage-gated channel modifier subfamily V member 2): IAGP from ClinVar PMID:17896311
- KRAS (KRas proto-oncogene, GTPase): IAGP from ClinVar PMID:20147967
- LIG4 (DNA ligase 4): IAGP from ClinVar PMID:11779494
- LPIN2 (lipin 2): IAGP from ClinVar PMID:17576681
- LRBA (LPS responsive beige-like anchor protein): IAGP from ClinVar PMID:25741868
- MAGEL2 (MAGE family member L2): IAGP from ClinVar PMID:25741868
- MASTL (microtubule associated serine/threonine kinase like): IAGP from ClinVar; IAGP PMID:12890928; IAGP from ClinVar PMID:25741868
- MBL2 (mannose binding lectin 2): susceptibility, IAGP PMID:18361938
- MECOM (MDS1 and EVI1 complex locus): IAGP from ClinVar PMID:25741868; IAGP from ClinVar PMID:32581362
- MED12 (mediator complex subunit 12): IAGP from ClinVar PMID:25741868
- MPL (MPL proto-oncogene, thrombopoietin receptor): IAGP PMID:10077649; IAGP from ClinVar PMID:25741868; IDA PMID:12209520; 2 more | ameliorates, IMP PMID:32841939
- MTHFR (methylenetetrahydrofolate reductase): EXP from CTD PMID:19391036; IAGP PMID:23498762; IAGP from ClinVar PMID:25741868
- MYH9 (myosin heavy chain 9): IAGP from ClinVar; IAGP PMID:10973259; IAGP from ClinVar PMID:25741868
- NBN (nibrin): IAGP from ClinVar PMID:25741868
- NF1 (neurofibromin 1): IAGP from ClinVar PMID:11292340
- NSD1 (nuclear receptor binding SET domain protein 1): IAGP from ClinVar PMID:12464997
- NSD2 (nuclear receptor binding SET domain protein 2): IAGP from ClinVar PMID:23823660
- P2RY12 (purinergic receptor P2Y12): ISO PMID:21652673
- PECAM1 (platelet and endothelial cell adhesion molecule 1): EXP from CTD PMID:10848805
- PF4 (platelet factor 4): EXP from CTD PMID:10381515
- PKD1 (polycystin 1, transient receptor potential channel interacting): IAGP from ClinVar PMID:25741868
- PLCB2 (phospholipase C beta 2): IAGP from ClinVar PMID:25741868
- POLA1 (DNA polymerase alpha 1, catalytic subunit): IAGP from ClinVar PMID:25741868
- PPP1CB (protein phosphatase 1 catalytic subunit beta): IAGP from ClinVar PMID:25741868
- PRF1 (perforin 1): IAGP from ClinVar PMID:25741868
- PTPN11 (protein tyrosine phosphatase non-receptor type 11): IAGP from ClinVar PMID:11992261; IAGP from ClinVar PMID:15520399
- RBM8A (RNA binding motif protein 8A): IAGP from ClinVar PMID:25741868
- RHOG (ras homolog family member G): IAGP from ClinVar PMID:9614181
- RPS6KA3 (ribosomal protein S6 kinase A3): IAGP from ClinVar PMID:25741868
- RUNX1 (RUNX family transcription factor 1): IAGP from ClinVar PMID:18723428; IAGP from ClinVar PMID:25741868; IAGP from ClinVar PMID:32098966; 2 more
- RYBP (RING1 and YY1 binding protein): IAGP from ClinVar PMID:25741868
- SAMD9 (sterile alpha motif domain containing 9): IAGP from ClinVar PMID:25741868
- SCN2A (sodium voltage-gated channel alpha subunit 2): IAGP from ClinVar PMID:28492532
- SET (SET nuclear proto-oncogene): IAGP from ClinVar PMID:25741868
- SLC4A1 (solute carrier family 4 member 1 (Diego blood group)): ISO PMID:22279059
- SLFN14 (schlafen family member 14): IAGP from ClinVar PMID:25741868
- SMC1A (structural maintenance of chromosomes 1A): IAGP from ClinVar PMID:25741868
- SMPD1 (sphingomyelin phosphodiesterase 1): IAGP from ClinVar PMID:15221801
- SPARC (secreted protein acidic and cysteine rich): EXP from CTD PMID:27725143
- SPOP (speckle type BTB/POZ protein): IAGP from ClinVar PMID:25741868
- SPTA1 (spectrin alpha, erythrocytic 1): IAGP from ClinVar PMID:25741868
- SRC (SRC proto-oncogene, non-receptor tyrosine kinase): IAGP from ClinVar PMID:25741868
- STAT1 (signal transducer and activator of transcription 1): IAGP from ClinVar PMID:25741868; IAGP from ClinVar PMID:28492532
- STAT3 (signal transducer and activator of transcription 3): IAGP from ClinVar PMID:24797340
- TBXA2R (thromboxane A2 receptor): ISO PMID:2528013
- TCIRG1 (T cell immune regulator 1, ATPase H+ transporting V0 subunit a3): IAGP from ClinVar PMID:10888887
- TGFB1 (transforming growth factor beta 1): ISO PMID:22134166
- THPO (thrombopoietin): IAGP from ClinVar; IAGP from ClinVar PMID:25741868
- TNF (tumor necrosis factor): IAGP PMID:16987073 | severity, IEP PMID:25128199
- TNFRSF10A (TNF receptor superfamily member 10a): EXP from CTD PMID:19652058
- TSPEAR (thrombospondin type laminin G domain and EAR repeats): IAGP from ClinVar PMID:22678063
- TUBB1 (tubulin beta 1 class VI): IAGP from ClinVar; IAGP from ClinVar PMID:24777453; IAGP from ClinVar PMID:25741868; 1 more
- TYR (tyrosinase): IAGP from ClinVar PMID:19865097
- UBA1 (ubiquitin like modifier activating enzyme 1): IAGP from ClinVar PMID:25741868
- VWF (von Willebrand factor): IAGP from ClinVar; IAGP from ClinVar PMID:12649144; IAGP from ClinVar PMID:16985174; 1 more
- WAS (WASP actin nucleation promoting factor): IAGP from ClinVar PMID:11167787; IAGP from ClinVar PMID:25741868
- WDR1 (WD repeat domain 1): EXP from CTD PMID:17515402
- XDH (xanthine dehydrogenase): EXP from CTD PMID:2510358
- ZCCHC8 (zinc finger CCHC-type containing 8): IAGP from ClinVar PMID:25741868

Genes annotated directly: IAGP from ClinVar (7):
- DHFR (dihydrofolate reductase)
- DHX34 (DExH-box helicase 34)
- ELOVL4 (ELOVL fatty acid elongase 4)
- KMT2A (lysine methyltransferase 2A)
- KMT2D (lysine methyltransferase 2D)
- RAI1 (retinoic acid induced 1)
- SH2D1A (SH2 domain containing 1A)

Shown not to apply (2):
- CYCS : no association, IAGP PMID:19172527
- MTHFR : no association, IAGP PMID:23498762

Further genes annotated to more specific terms (79):
ABCC2 AGXT AP4M1 BAAT C1GALT1C1 C2 C3 C3AR1 CAV1 CCL3 CD40 CD86 CFB CFH CFHR1 CFHR2 CFHR3 CFHR5 CLDN16 COL4A4 COL4A5 CPB2 DBR1 DNMT3A DNMT3B
DOCK8 DPYD F2 F3 FCGR2B FCGR3A FGF2 FGG FOS FYB1 GALE GSTM1 GSTT1 HLA-DQB1 HLA-DRB1 HOXA11 HP IL18 IL1A IL1RN IL2 IL33R IL4 KIF15 LAMB2
MIR130A MIR409 MPIG6B NFKB1 NOS2 NOS3 NPHP4 NQO1 PLA2G7 PLA2R1 PLAT PROC PTPN22 PTPRJ RAP1B SALL4 SLC35A2 SMARCAL1 SOCS1 STT3B TFPI THBD TMEM67 TNFRSF13B TPP2
TSEN2 TUBA8 VEGFA ZRSR2

Disease: thrombocytopenia
A blood platelet disease that is characterized by low a platelet count in the blood.
Identifier: DOID:1588
Synonyms: thrombocytopenias; thrombopenia; thrombopenias
Parent terms: is a blood platelet disease
Child terms with annotated genes: MYH-9 related disease (3); congenital disorder of glycosylation Ix (1); congenital amegakaryocytic thrombocytopenia (2); platelet-type bleeding disorder 9 (1); platelet-type bleeding disorder 17 (1); platelet-type bleeding disorder 15 (2); IVIC syndrome (1); Jacobsen Syndrome (1); X-linked thrombocytopenia with beta-thalassemia (1); acquired thrombocytopenia (11); thrombocytopenia-absent radius syndrome (1); thrombocytopenia due to platelet alloimmunization (5); Evans' syndrome (1); Thrombotic Microangiopathies (95); Thrombocytopenia 1 (2); Thrombocytopenia, Anemia, and Myelofibrosis (1); Radioulnar Synostosis with Amegakaryocytic Thrombocytopenia (3); Thrombocytopenia 3 (1); Thrombocytopenia 2 (2); X-Linked Thrombocytopenia, with or without Dyserythropoietic Anemia (2); Isolated Macrothrombocytopenia (2); Thrombocytopenia 6 (1); X-Linked Thrombocytopenia, Intermittent (1); Thrombocytopenia 12 (1); Thrombocytopenia 5 (2); Giant Platelet Syndrome with Thrombocytopenia (1); Thrombocytopenia 9 (1); THROMBOCYTOPENIA 13 (1); Takenouchi-Kosaki Syndrome (1); Kasabach-Merritt Syndrome (1); Thrombocytopenia 11 (1); Braddock Carey Syndrome (1); Thrombocytopenia 10 (1); Thrombocytopenia 7 (2); Thrombocytopenia 4 (1); Thrombocytopenia 8 (1); XEROSIS AND GROWTH FAILURE WITH IMMUNE AND PULMONARY DYSFUNCTION SYNDROME (1)
